Organism: Homo sapiens
Source: Enrichr library Enrichr Submissions TF-Gene Coocurrence
Set type: genes that most often occur with a transcription factor in gene lists submitted by users
Resource: http://amp.pharm.mssm.edu/Enrichr

Genes (299):
LY6D, ID1, TMPRSS11E, SPON2, DLX3, CLDN4, MMP25, HIC1, FGFR2, KCNJ2, ID3, TMEM184A, LTF, LAMC2, LTBP2, RAPGEFL1, LAMB3, SGK3, GGT6, BIRC5, JUNB, TNC, NOTCH3, NECTIN4, DSC3,
WNT10A, EREG, JUP, ABCA12, KLK6, HSPB1, P2RY2, LPAR1, PKP1, PTPRZ1, TMPRSS13, HAS2, KLF4, GJA1, CACNA1A, FGFR3, SBSN, FGFBP1, CLCA2, CERS3, PTP4A3, KRT5, ZFP36, MKI67, F2RL1,
TGM1, CDKN2B, EGR1, CEBPA, PLEKHG6, SEMA3F, F3, AKAP12, COL4A2, CCN2, DSC2, PPARG, SLC6A2, SERPINB8, ALDH3A1, TRIM29, CHEK2, PTGS1, MMP9, FGFR1, PRG2, KRTDAP, MAFB, MMP2, HOOK1,
FMO4, CYP1A1, FN1, KRT7, DUSP2, WNT7B, DDIT4, EFNA2, PRSS8, HOOK2, TINAGL1, SH3RF2, GRHL3, CPM, BMP2, CXCL10, KRT6B, CD74, KLK10, SGK1, OVOL1, KRT1, PADI1, PRDM1, CHD6,
TMEM40, NOL6, CPA4, COL17A1, PXDN, KRT23, KRT16, PGF, ELF3, SULF1, SCEL, MSX2, GJB6, S100A8, KCNN3, FST, KRT8, CRABP2, CELSR2, FOXC1, BTG2, KLF5, PAEP, ALDH3B2, ADH7,
CSTB, SERPINB5, EHF, NAV2, WNT4, LIF, DSC1, CD274, KRT75, CCR7, EDN2, DSP, HR, HPGD, EPN3, FAT2, FOSB, TRPM2, IRF1, AURKB, IGFBP3, SLURP1, LGALSL, CXXC5, CDKN1A,
CHAC1, TIMP3, MAF, SYT8, IGFBP2, IL1RN, CDH1, COL5A1, FABP5, LY6G6C, MREG, TMEM45B, CD83, GJB3, EGR2, KRT6A, MLF2, SERPINE1, TNS4, MYH14, GJB2, SACK1B, CYP1B1, IRF6, KRT17,
SFN, KRT18, DMKN, SLC2A1, AQP3, GAS6, GRHL1, BARX2, COL1A1, PAX9, CREB3L1, FOSL1, PADI3, HSPB8, LAD1, GJB5, DST, S100A3, DMTF1, ALOX12B, EDN1, SPRR1A, MYB, EPHA2, MMP13,
KRT80, EVPL, ANK1, RHOV, KRT78, LGALS12, STAT4, PERP, PPL, BHLHE40, C3, LAMA3, GABRP, LOXL2, ANO1, MELTF, SULT2B1, S100A9, THBS1, POU2F3, CASZ1, CELSR1, TGM3, CCL20, GATA3,
EYA2, NFATC2, CCN1, KRT4, TACSTD2, EGR3, FOS, CLDN1, MECOM, ZBTB7C, GDF15, ARC, ESR1, BNC1, RGS18, TNNI2, NPNT, DDR2, CYP26B1, NCOA3, KRT19, HOXC13, DAPL1, NR4A1, SNAI2,
TMPRSS4, FOXQ1, GADD45B, C1QTNF1, ZBTB16, CCL2, SERPINB2, CXCL12, THBD, SOAT2, SOCS3, IVL, ABLIM1, SLC7A5, SERPINE2, ALOXE3, FOXA1, GJB4, SPRR1B, ASCL2, GPRC5A, SPINK5, TOP2A, KRT13, VDR,
DLC1, KRT14, BBOX1, IL20RB, PRNP, TNNT2, KRT15, ZNF750, S100A14, GPNMB, RAB25, SLC7A11, PTGS2, ATF3, LYPD3, HMGA2, LEF1, FBLN2, VSIG2, CLIC3, TENT5B, LCN2, MRTFA, PRKCSH

Gene list: FOXN1
